granulocyte macrophage colony-stimulating factor receptor complex
Macaca mulatta, Gene Ontology annotations

The heterodimeric receptor for granulocyte macrophage colony-stimulating factor.

Identifier: GO:0030526
Synonyms: GM-CSF receptor complex; granulocyte macrophage colony stimulating factor receptor complex
Parent terms: is a plasma membrane signaling receptor complex
Aspect: cellular component
Evidence codes: IEA electronic annotation

Genes annotated directly (3):
- CSF2 (colony stimulating factor 2): part of, IEA
- CSF2RB (colony stimulating factor 2 receptor subunit beta): part of, IEA
- JAK2 (Janus kinase 2): part of, IEA
